Factor: AGO1 (argonaute RISC component 1) (part 5 of 6)
Species: Homo sapiens
Database: GTRD 20.06
Method: at least one ChIP-seq meta-cluster of the factor in the promoter, -1000 to +100 bp from the transcription start site

Bound genes, continued:
MXD3 MXD4 MXI1 MXRA7 MXRA8 MYADM MYB MYBBP1A MYBL1 MYBL2 MYBPC2 MYBPHL MYC MYCBP MYCBP2 MYCBP2-AS1 MYCL MYCN MYCNOS MYD88 MYDGF MYEOV MYG1 MYH10 MYH11
MYH14 MYH16 MYH7 MYH7B MYH9 MYH9-DT MYL11 MYL12-AS1 MYL12A MYL12B MYL3 MYL5 MYL6 MYL6B MYL6B-AS1 MYL9 MYLIP MYLK MYLK2 MYMK MYMX MYNN MYO10 MYO15A MYO15B
MYO18A MYO18B MYO19 MYO1B MYO1B-AS1 MYO1C MYO1E MYO1F MYO1G MYO1H MYO5C MYO6 MYO7A MYO7B MYO9A MYO9B MYOCD MYOM3 MYORG MYOZ3 MYPOP MYRF MYRFL MYRIP MYSM1
MYT1L MYZAP MZB1 MZF1 MZT1 MZT2A MZT2B N4BP1 N4BP2 N4BP2L1 NAA10 NAA15 NAA20 NAA25 NAA30 NAA35 NAA38 NAA40 NAA50 NAA50P2 NAA60 NAA80 NAAA NAALAD2 NAALADL1
NAB1 NAB2 NABP1 NABP2 NACA NACA2 NACAD NACC2 NADK NADK2 NADSYN1 NAE1 NAF1 NAGA NAGK NAGLU NAGPA NAGPA-AS1 NAGS NAIF1 NALCN NALF1 NALT1 NAMPT NAMPT-AS1
NANOS1 NANS NAP1L1 NAP1L1P3 NAP1L4 NAPA NAPB NAPEPLD NAPG NAPRT NARF NARF-AS2 NARS1 NARS2 NASP NAT10 NAT14 NAT9 NATD1 NAV1 NAV2 NAV3 NAXD NAXE NBAS
NBEA NBEAL1 NBEAL2 NBN NBPF1 NBPF11 NBPF12 NBPF19 NBPF25P NBPF3 NBR1 NBR2 NCALD NCAM1 NCAM1-AS2 NCAN NCAPD2 NCAPD3 NCAPG NCAPG2 NCAPH NCAPH2 NCBP1 NCBP2 NCBP2AS2
NCBP3 NCDN NCEH1 NCK1 NCK1-DT NCK2 NCKAP1 NCKAP5L NCKIPSD NCLN NCOA1 NCOA2 NCOA3 NCOA5 NCOR1 NCOR2 NCR3LG1 NCS1 NCSTN NDC80 NDE1 NDEL1 NDFIP1 NDFIP2 NDFIP2-AS1
NDOR1 NDRG1 NDRG2 NDRG3 NDRG4 NDST1 NDST2 NDST3 NDUFA10 NDUFA11 NDUFA12 NDUFA13 NDUFA2 NDUFA3 NDUFA6 NDUFA6-DT NDUFA7 NDUFA8 NDUFAB1 NDUFAB1P1 NDUFAF1 NDUFAF3 NDUFAF4 NDUFAF5 NDUFAF6
NDUFAF7 NDUFAF8 NDUFB1 NDUFB10 NDUFB11 NDUFB2 NDUFB2-AS1 NDUFB5 NDUFB6 NDUFB8 NDUFB9 NDUFC1 NDUFC2 NDUFC2-KCTD14 NDUFS1 NDUFS2 NDUFS3 NDUFS5 NDUFS6 NDUFS7 NDUFS8 NDUFV1 NDUFV1-DT NDUFV2 NDUFV2-AS1
NDUFV3 NEAT1 NEBL NECAB2 NECAB3 NECAP1 NECAP2 NECTIN1 NECTIN2 NECTIN3 NEDD1 NEDD4 NEDD4L NEDD8 NEDD8-MDP1 NEFHP1 NEFHP2 NEGR1 NEIL1 NEIL2 NEIL3 NEK1 NEK10 NEK11 NEK2
NEK2-DT NEK3 NEK4 NEK5 NEK6 NEK7 NEK8 NEK9 NELFA NELFB NELFCD NELFE NELL2 NEMF NEMP1 NEMP2 NEMP2-DT NEO1 NEPRO-AS1 NET1 NETO2 NEU1 NEU3 NEU4 NEUID
NEURL1 NEURL1-AS1 NEURL1B NEURL2 NEURL3 NEURL4 NEUROD1 NEUROG1 NEUROG2-AS1 NEXMIF NEXN NF1 NF2 NFASC NFAT5 NFATC2 NFATC2IP NFATC3 NFATC4 NFE2 NFE2L1 NFE2L1-DT NFE2L2 NFE2L3 NFE4
NFIA NFIB NFIB-AS1 NFIC NFIL3 NFIX NFKB1 NFKB2 NFKBIA NFKBIB NFKBID NFKBIE NFKBIZ NFRKB NFS1 NFU1 NFXL1 NFYA NFYB NFYC NGDN NGEF NGF NGFR NGLY1
NGRN NHEJ1 NHERF1 NHERF2 NHLRC1 NHLRC3 NHP2 NHSL1 NHSL3 NIBAN2 NIBAN3 NICN1 NICOL1 NID1 NID2 NIF3L1 NIFK NIFK-AS1 NIM1K NIN NINJ1 NINL NIP7 NIPA1 NIPA2
NIPAL1 NIPAL2 NIPAL3 NIPBL NIPSNAP1 NIPSNAP2 NISCH NIT1 NIT2 NKAIN1 NKAIN2 NKAIN4 NKAPD1 NKAPL NKD1 NKD2 NKG7 NKIRAS1 NKIRAS2 NKRF NKTR NKX2-1 NKX2-2 NKX2-8 NKX3-1
NKX6-2 NKX6-3 NLE1 NLGN2 NLK NLN NLRC5 NLRP1 NLRP14 NLRX1 NMB NMD3 NME1 NME1-NME2 NME2 NME3 NME4 NME6 NME9 NMNAT1 NMNAT3 NMRAL1 NMRK1 NMT1 NMT2
NMUR1 NNAT NNMT NOA1 NOAZFP NOB1 NOC2L NOC3L NOC4L NOCT NOD1 NOD2 NODAL NOG NOL10 NOL11 NOL12 NOL3 NOL4 NOL4L NOL4L-AS1 NOL6 NOL7 NOL8 NOL9
NOLC1 NOM1 NOMO2 NONO NOP14 NOP16 NOP2 NOP35P1 NOP53 NOP56 NOP58 NOP9 NOPCHAP1 NORAD NOS3 NOSIP NOTCH1 NOTCH3 NOTCH4 NOTUM NOVA1 NOVA1-DT NOX4 NOX5 NOXA1
NOXO1 NPAS1 NPAS2 NPAS3 NPAT NPB NPC1 NPC2 NPDC1 NPFFR1 NPHP1 NPHP3 NPHP3-ACAD11 NPHP3-AS1 NPHP4 NPHS1 NPL NPLOC4 NPM1 NPM2 NPM3 NPPB NPR1 NPR2 NPR3
NPRL2 NPRL3 NPTN NPTX1 NPTX2 NPTXR NPW NPY NPY1R NQO1 NQO1-DT NQO2 NQO2-AS1 NR0B1 NR1D1 NR1D2 NR1H2 NR1H3 NR2C1 NR2C2 NR2C2AP NR2E1 NR2F1 NR2F1-AS1 NR2F2
NR2F6 NR3C1 NR3C2 NR4A1 NR4A2 NR4A3 NR5A1 NR5A2 NR6A1 NRARP NRAS NRAV NRBP1 NRBP2 NRDC NRDE2 NREP NREPP2 NRF1 NRG4 NRGN NRIP1 NRIP2 NRIP3 NRIP3-DT
NRK NRL NRM NRN1 NRN1L NRP1 NRP2 NRSN1 NRSN2 NRSN2-AS1 NRXN1 NRXN2 NRXN3 NSA2 NSD1 NSD2 NSD3 NSDHL NSFL1C NSG1 NSG2 NSL1 NSMAF NSMCE1 NSMCE1-DT
NSMCE2 NSMCE3 NSMCE4A NSMF NSRP1 NSUN2 NSUN3 NSUN4 NSUN5 NSUN6 NT5C NT5C1A NT5C2 NT5C3AP1 NT5C3B NT5DC1 NT5DC2 NT5DC3 NT5DC4 NT5M NTAN1 NTAQ1 NTHL1 NTMT1 NTN1
NTN3 NTN4 NTNG1 NTNG2 NTPCR NTRK1 NTRK2 NTSR1 NUAK2 NUB1 NUBP2 NUBPL NUCB1 NUCB2 NUCKS1 NUCLEOLIN NUDC NUDCD1 NUDCD2 NUDCD3 NUDT1 NUDT14 NUDT16 NUDT16-DT NUDT16L1
NUDT16L2P NUDT17 NUDT18 NUDT19 NUDT19P4 NUDT2 NUDT21 NUDT22 NUDT3 NUDT4 NUDT6 NUDT8 NUDT9 NUF2 NUFIP1 NUFIP2 NUMA1 NUMBL NUP133 NUP153 NUP155 NUP160 NUP205 NUP210 NUP214
NUP37 NUP42 NUP43 NUP54 NUP58 NUP62 NUP85 NUP88 NUP93-DT NUP98 NUS1 NUSAP1 NUTF2 NUTM2A-AS1 NUTM2B-AS1 NVL NXF1 NXN NXNL2 NXPH1 NXPH3 NXPH4 NXT1 NXT2 NYAP1
OAF OARD1 OAS3 OASL2P OAT OAZ1 OAZ2 OBP2B OBSCN OBSCN-AS1 OBSL1 OCEL1 OCIAD1 OCLN OCRL ODAD1 ODAD2 ODAD3 ODAD4 ODC1 ODF2 ODF2L ODR4 OFD1 OGA
OGDH OGDHL OGFOD2 OGFOD3 OGFR OGFR-AS1 OGG1 OGT OIP5 OIP5-AS1 OLA1 OLFM1 OLFM2 OLFML2A OLIG1 OLMALINC OMA1 ONECUT1 ONECUT2 OOEP OOEP-AS1 OPA1 OPA3 OPHN1 OPLAH
OPN3 OPRL1 OPRM1 OPTN OR1F12P OR51H1 OR52N5 OR5D15P OR7E14P OR7E159P OR7E47P ORAI1 ORAI2 ORAI3 ORC1 ORC2 ORC3 ORC4 ORC5 ORMDL1 ORMDL2 ORMDL3 OSBP2 OSBPL10 OSBPL11
OSBPL1A OSBPL3 OSBPL5 OSBPL6 OSBPL7 OSBPL9 OSCAR OSCP1 OSER1 OSER1-DT OSGEP OSGIN1 OSGIN2 OSM OSMR OSR1 OSR2 OST4 OSTC OSTF1 OSTM1 OTOF OTOP2 OTOP3 OTP
OTUB1 OTUB2 OTUD1 OTUD3 OTUD4 OTUD5 OTUD6B OTUD6B-AS1 OTUD7B OTULIN OTULIN-DT OTX1 OTX2-AS1 OVCA2 OVOL2 OVOS2P OXA1L OXA1L-DT OXCT1 OXER1 OXLD1 OXNAD1 OXR1 OXSM OXSR1
OXT OXTR P2RX2 P2RX4 P2RX5 P2RX6 P2RY11 P2RY8 P3H1 P3H2 P3H2-AS1 P3H3 P3H4 P4HA1 P4HA2 P4HA3-AS1 P4HB P4HTM PA2G4 PAAF1 PABIR2 PABPC1 PABPC1L PABPC4 PABPN1
PABPN1L PACC1 PACRG PACRGL PACS1 PACS2 PACSIN2 PACSIN3 PADI4 PADI6 PAEP PAF1 PAFAH1B1 PAFAH1B2 PAFAH1B3 PAFAH2 PAGR1 PAH PAICS PAIP1 PAIP2 PAK1 PAK1IP1 PAK4 PAK6-AS1
PALB2 PALLD PALM PALM3 PALS1 PALS2 PAM PAM16 PAN2 PAN3 PANK1 PANK1-AS1 PANK2 PANK3 PANK4 PANO1 PANX1 PAOX PAPLN PAPOLA PAPOLG PAPSS1 PAQR3 PAQR4 PAQR6
PAQR8 PAQR9 PAQR9-AS1 PARAIL PARD3 PARD3B PARD6A PARD6B PARD6G-AS1 PARG PARGP1 PARK7 PARL PARM1 PARN PARP1 PARP10 PARP11 PARP12 PARP14 PARP15 PARP16 PARP2 PARP3 PARP6
PARP8 PARP9 PARPBP PARS2 PARVA PARVB PASK PATL2 PATZ1 PAWR PAX3 PAX5 PAX6 PAX8 PAX8-AS1 PAX9 PAXBP1 PAXBP1-AS1 PAXIP1 PAXIP1-DT PBK PBX2 PBX3 PBX4 PC
PCAT7 PCBD1 PCBD2 PCBP1 PCBP1-AS1 PCBP2 PCBP4 PCCB PCDH1 PCDH7 PCDH9 PCDHA11 PCDHA3 PCDHGA8 PCDHGA9 PCDHGB4 PCDHGC3 PCED1A PCED1B PCED1CP PCF11 PCGF1 PCGF2 PCGF3 PCGF3-AS1
PCGF5 PCGF6 PCID2 PCIF1 PCK1 PCK2 PCLAF PCM1 PCMT1 PCMTD2 PCNA PCNP PCNT PCNX1 PCNX2 PCNX3 PCNX4 PCNX4-DT PCOLCE PCOLCE2 PCP2 PCSK2 PCSK4 PCSK6 PCSK7
PCSK9 PCTP PCYOX1 PCYOX1L PCYT1A PCYT2 PDAP1 PDCD1 PDCD10 PDCD11 PDCD2 PDCD2L PDCD4 PDCD5 PDCD6 PDCD6IP PDCL PDCL2 PDCL3 PDE11A PDE1B PDE2A PDE2A-AS1 PDE3B PDE4A
PDE4C PDE4D PDE4D-AS1 PDE4DIP PDE4DIPP6 PDE5A PDE6D PDE7A PDE7B-AS1 PDE8A PDE8B PDE9A PDF PDGFA PDGFB PDGFC PDGFD PDGFRB PDHA1 PDHB PDHX PDIA2 PDIA3 PDIA4 PDIA6
PDIK1L PDK1 PDK2 PDK3 PDLIM1 PDLIM2 PDLIM3 PDLIM4 PDLIM5 PDLIM7 PDP1 PDP2 PDPK1 PDPN PDPR PDPR2P PDRG1 PDS5A PDS5B PDSS1 PDSS2 PDXDC1 PDXDC2P PDXDC2P-NPIPB14P PDXK
PDXP PDXP-DT PDZD11 PDZD7 PDZD8 PDZD9 PDZK1 PDZK1IP1 PDZRN3 PEAK1 PEAK3 PEAR1 PEBP4 PECAM1 PECR PEDS1 PEDS1-UBE2V1 PEF1 PEG10 PEG3 PELATON PELI1 PELI2 PELI3 PELO
PELO-AS1 PELP1 PELP1-DT PEMT PENK PEPD PER1 PER2 PER3 PERM1 PERP PES1 PET100 PET117 PEX10 PEX11A PEX11B PEX11G PEX12 PEX13 PEX14 PEX16 PEX19 PEX2 PEX26
PEX3 PEX39 PEX5 PEX5L PEX6 PFAS PFDN2 PFDN4 PFDN6 PFKFB2 PFKFB3 PFKFB3-AS1 PFKFB4 PFKL PFKM PFKP PFN1 PFN4 PGAM1 PGAM2 PGAM5 PGAP1 PGAP2 PGAP3 PGAP6
PGBD1 PGBD2 PGBD4 PGBD5 PGCKA1 PGD PGF PGGHG PGGT1B PGK1 PGLS PGLS-DT PGLYRP1 PGM1 PGM2 PGM2L1 PGM3 PGM5P2 PGP PGPEP1 PGPEP1L PGRMC1 PGRMC2 PGS1 PHACTR1
PHACTR2 PHACTR3 PHACTR3-AS1 PHACTR4 PHAF1 PHAX PHB1 PHB2 PHC2 PHETA2 PHF1 PHF10 PHF11 PHF12 PHF13 PHF14 PHF19 PHF2 PHF20 PHF20L1 PHF21A PHF21B PHF23 PHF3 PHF5A
PHF7 PHF8 PHGDH PHIP PHKA2 PHKB PHKG1 PHKG1P1 PHKG2 PHLDA1 PHLDA1-AS1 PHLDA2 PHLDA3 PHLDB1 PHLDB2 PHLDB3 PHLPP1 PHLPP2 PHOSPHO2 PHOX2A PHPT1 PHRF1 PHTF1 PHTF2 PHYH
PHYHD1 PHYHIP PHYHIPL PHYKPL PI16 PI4K2A PI4KA PI4KB PIANP PIAS1 PIAS2 PIAS3 PIAS4 PIBF1 PICART1 PICK1 PIDD1 PIERCE1 PIERCE2 PIEZO1 PIEZO2 PIF1 PIGA PIGB PIGBOS1
PIGC PIGF PIGG PIGH PIGK PIGM PIGN PIGO PIGO-AS1 PIGP PIGQ PIGS PIGT PIGU PIGV PIGW PIGX PIGZ PIH1D1 PIH1D2 PIK3AP1 PIK3C2A PIK3C3 PIK3CA PIK3CA-DT
PIK3CB PIK3CD PIK3CD-AS2 PIK3IP1 PIK3R1 PIK3R2 PIK3R3 PIK3R4 PIK3R5 PIKFYVE PILRA PIM1 PIM2 PIM3 PIMREG PIN1 PIN1-DT PIN4 PINK1 PINLYP PINX1 PIP4K2A PIP4K2B PIP4K2C PIP4P1
PIP4P2 PIP5K1B PIP5K1C PIP5KL1 PIPOX PIR PISD PITHD1 PITPNA PITPNA-AS1 PITPNB PITPNC1 PITPNM1 PITPNM2 PITX1 PITX1-AS1 PITX2 PITX3 PIWIL2 PIWIL4 PJA1 PJA2 PJVK PKD1 PKD1-AS1
PKD1P6 PKD2 PKDCC PKDREJ PKHD1L1 PKIA PKIB PKIG PKM PKMYT1 PKN1 PKN2 PKN3 PKNOX1 PKNOX2-DT PKP1 PKP3 PKP4 PLA2G12A PLA2G15 PLA2G1B PLA2G4B PLA2G4C PLA2G4D PLA2G4F
PLA2G6 PLA2G7 PLAA PLAAT3 PLAAT5 PLAC9 PLAC9P1 PLAG1 PLAGL1 PLAGL2 PLAU PLAUR PLBD2 PLCB2 PLCB3 PLCB4 PLCD1 PLCD3 PLCG1 PLCG1-AS1 PLCH1 PLCH2 PLCL2 PLCXD1 PLCXD2
PLD1 PLD3 PLD6 PLEC PLEK2 PLEKHA1 PLEKHA2 PLEKHA3 PLEKHA4 PLEKHA5 PLEKHA6 PLEKHA7 PLEKHA8 PLEKHA8P1 PLEKHB1 PLEKHB2 PLEKHF1 PLEKHF2 PLEKHG1 PLEKHG2 PLEKHG3 PLEKHG4 PLEKHG4B PLEKHG5 PLEKHG6
PLEKHH1 PLEKHH2 PLEKHH3 PLEKHJ1 PLEKHM1 PLEKHM1P1 PLEKHM2 PLEKHM3 PLEKHN1 PLEKHO1 PLEKHO2 PLGRKT PLIN2 PLIN3 PLIN4 PLIN5 PLK1 PLK2 PLK3 PLK4 PLK5 PLLP PLOD1 PLOD2 PLOD3
PLPBP PLPP1 PLPP2 PLPP4 PLPP5 PLPP6 PLPP7 PLPPR1 PLPPR2 PLPPR3 PLRG1 PLS1 PLS3 PLSCR1 PLSCR2 PLSCR3 PLSCR4 PLTP PLXNA2 PLXNA3 PLXNA4 PLXNB1 PLXNB2 PLXNB3 PLXNC1
PLXND1 PM20D2 PMAIP1 PMEL PMEPA1 PMF1 PMF1-BGLAP PMFBP1 PML PMM1 PMP22 PMPCA PMPCB PMS1 PMS2 PMS2CL PMS2P3 PMS2P4 PNCK PNKD PNKP PNLDC1 PNMA2 PNMA8A PNMT
PNN PNO1 PNP PNPLA1 PNPLA2 PNPLA3 PNPLA4 PNPLA6 PNPLA7 PNPLA8 PNPO PNPT1 PNRC1 PNRC2 POC1A POC5 PODNL1 PODXL PODXL2 POFUT1 POFUT2 POFUT3 POFUT4 POGK POGLUT2
POGLUT3 POLA1 POLA2 POLB POLD1 POLD2 POLD3 POLD4 POLDIP2 POLDIP3 POLE POLE2 POLE3 POLE4 POLE4P1 POLG POLG-DT POLG2 POLH POLI POLK POLL POLM POLN POLR1A
POLR1B POLR1C POLR1E POLR1F POLR1G POLR1HASP POLR2B POLR2C POLR2D POLR2E POLR2F POLR2F-AS1 POLR2G POLR2H POLR2I POLR2J3-UPK3BL2 POLR2J4 POLR2M POLR3A POLR3B POLR3C POLR3D POLR3DP1 POLR3E POLR3F
POLR3G POLR3H POLR3K POLRMT POM121 POM121C POM121L9P POMGNT1 POMGNT2 POMK POMP POMT1 POMT2 POMZP3 PON2 PON3 POP1 POP4 POP5 POP7 POPDC1 POPDC1-AS1 POR PORCN PORCN-DT
POT1 POTEE POU2AF1 POU2AF2 POU2AF3 POU2F1 POU2F2 POU3F1 POU4F1 POU4F3 POU6F1 PPA1 PPA2 PPAN PPAN-P2RY11 PPARA PPARD PPARG PPARGC1B PPAT PPCDC PPCS PPDPF PPEF1 PPFIA1
PPFIA2 PPFIA3 PPFIA4 PPFIBP1 PPFIBP2 PPHLN1 PPIA PPIB PPIC PPID PPIE PPIEL PPIF PPIG PPIH PPIL2 PPIL3 PPIL4 PPIL6 PPIP5K2 PPL PPM1A PPM1B PPM1D PPM1F
PPM1G PPM1H PPM1J PPM1K PPM1K-DT PPM1L PPM1M PPM1N PPME1 PPOX PPP1CA PPP1CB PPP1CC PPP1R11 PPP1R12A PPP1R12A-AS1 PPP1R12B PPP1R12C PPP1R13B PPP1R13B-DT PPP1R13L PPP1R14A PPP1R14B PPP1R14B-AS1 PPP1R14C
PPP1R15A PPP1R15B PPP1R16A PPP1R16B PPP1R18 PPP1R1B PPP1R2 PPP1R21 PPP1R26 PPP1R26-AS1 PPP1R27 PPP1R35 PPP1R35-AS1 PPP1R37 PPP1R3B PPP1R3C PPP1R3D PPP1R3E PPP1R3F PPP1R3G PPP1R42 PPP1R7 PPP1R8 PPP1R9A PPP1R9B
PPP2CA PPP2CB PPP2R1A PPP2R1B PPP2R2A PPP2R2C PPP2R2D PPP2R3B PPP2R3C PPP2R5A PPP2R5B PPP2R5C PPP2R5E PPP3CA PPP3CA-DT PPP3CB PPP3CB-AS1 PPP3CC PPP3R1 PPP4C PPP4R1 PPP4R2 PPP4R3A PPP4R3B PPP4R3B-DT
PPP5C PPP5D1P PPP6C PPP6R1 PPP6R2 PPP6R3 PPRC1 PPT1 PPT2 PPT2-EGFL8 PPWD1 PPY PQBP1 PRAC1 PRAC2 PRADC1 PRADX PRAF2 PRAG1 PRAM1 PRAME PRAME-AS PRANCR PRAP1 PRC1
PRCD PRCP PRDM1 PRDM10 PRDM10-DT PRDM11 PRDM15 PRDM16 PRDM16-DT PRDM2 PRDM4 PRDM6-AS1 PRDM8 PRDM9 PRDX1 PRDX2 PRDX5 PRDX6 PREB PRELID1 PRELID3A PRELID3B PREP PREPL PREX1
PRICKLE1 PRICKLE2-AS1 PRICKLE2-AS3 PRICKLE2-DT PRICKLE3 PRIM1 PRIMA1 PRIMPOL PRKAA1 PRKAB1 PRKAB1-AS1 PRKAB2 PRKACA PRKACB PRKACG PRKAG1 PRKAG2 PRKAR1A PRKAR1B PRKAR1B-AS1 PRKAR1B-AS2 PRKAR2A-AS1 PRKAR2B PRKCA PRKCB
PRKCD PRKCE PRKCG PRKCH PRKCI PRKCQ PRKCQ-AS1 PRKCSH PRKCZ PRKCZ-AS1 PRKCZ-DT PRKD1 PRKD2 PRKD3 PRKD3-DT PRKDC PRKG1 PRKG1-AS1 PRKN PRKRA PRKRIP1 PRKY PRLHR PRM1 PRM2
PRMT1 PRMT2 PRMT2IP PRMT3 PRMT5 PRMT5-DT PRMT7 PRMT9 PROC PROCA1 PROCR PRODH2 PRODHLP PROKR1 PROM1 PROM2 PRORP PRORSD1P PROS1 PROSER1 PROSER2-AS1 PROSER3 PROX1 PROX1-AS1 PROZ
PRPF18 PRPF19 PRPF3 PRPF31 PRPF38A PRPF38B PRPF39 PRPF39-DT PRPF4 PRPF40A PRPF40B PRPF6 PRPF8 PRPH PRPS1L1 PRPS2 PRPSAP1 PRPSAP2 PRR11 PRR12 PRR14 PRR14L PRR15 PRR16 PRR18
PRR23C PRR29 PRR29-AS1 PRR3 PRR36 PRR5 PRR5-ARHGAP8 PRR5L PRR7 PRRC1 PRRC2A PRRC2B PRRC2C PRRG1 PRRG2 PRRT1 PRRT1B PRRT2 PRRT3 PRRT3-AS1 PRRT4 PRRX2-AS1 PRSS12 PRSS16 PRSS21
PRSS22 PRSS23 PRSS27 PRSS3 PRSS30P PRSS33 PRSS36 PRSS38 PRSS42P PRSS47P PRSS51 PRSS57 PRSS8 PRTFDC1 PRTG PRTN3 PRUNE1 PRXL2A PRXL2B PSAP PSAPL1 PSCA PSD PSD2-AS1 PSD3
PSD4 PSEN1 PSEN2 PSIP1 PSKH1 PSMA1 PSMA2 PSMA3 PSMA3-AS1 PSMA4 PSMA5 PSMA6 PSMA7 PSMB10 PSMB11 PSMB3 PSMB4 PSMB5 PSMB7 PSMB8 PSMB8-AS1 PSMB9 PSMC1 PSMC2 PSMC3
PSMC3IP PSMC4 PSMC5 PSMC6 PSMD1 PSMD10 PSMD11 PSMD12 PSMD13 PSMD14 PSMD14-DT PSMD2 PSMD3 PSMD4 PSMD5 PSMD6 PSMD6-AS1 PSMD7 PSMD7-DT PSMD8 PSMD9 PSME1 PSME2 PSME3 PSME3IP1
PSME4 PSMF1 PSMG1 PSMG2 PSMG3 PSMG3-AS1 PSMG4 PSORS1C1 PSPC1 PSPH PSPN PSRC1 PSTK PSTPIP1 PSTPIP2 PTAR1 PTBP1 PTBP2 PTBP3 PTCD1 PTCD2 PTCD3 PTCH1 PTCH2 PTDSS1
PTDSS2 PTEN PTENP1 PTGDS PTGER1 PTGER3 PTGER4 PTGES PTGES2 PTGES2-DT PTGES3 PTGES3L PTGES3L-AARSD1 PTGFRN PTGIR PTGIS PTGR1 PTGR2 PTGR3 PTGS1 PTGS2 PTH1R PTH2 PTH2R PTHLH
PTK2 PTK2B PTK6 PTK7 PTMA PTMAP5 PTMS PTOV1 PTOV1-AS1 PTP4A1 PTP4A2 PTP4A3 PTPA PTPDC1 PTPMT1 PTPN1 PTPN11 PTPN12 PTPN13 PTPN14 PTPN18 PTPN2 PTPN21 PTPN23 PTPN23-DT
PTPN4 PTPN6 PTPN9 PTPRA PTPRB PTPRCAP PTPRD PTPRD-AS1 PTPRD-DT PTPRF PTPRG PTPRG-AS1 PTPRH PTPRJ PTPRK PTPRN PTPRN2 PTPRR PTPRS PTPRT-DT PTPRU PTPRVP PTRH1 PTRH2 PTRHD1
PTS PTTG1 PTTG1IP PUF60 PUM1 PUM2 PURA PURB PURG PUS1 PUS10 PUS7L PUSL1 PVALEF PVR PVT1 PWP1 PWWP2A PWWP3A PXDC1 PXDN PXK PXMP2 PXN PXN-AS1
PXT1 PXYLP1 PYCARD PYCARD-AS1 PYCR1 PYCR2 PYCR3 PYDC1 PYGB PYGL PYGM PYGO2 PYM1 PYROXD2 PYURF PYY QARS1 QDPR QKI QNG1 QPCT QPCTL QPRT QRFP QRFPR
QRICH1 QRICH2 QRSL1 QSER1 QSOX1 QSOX2 QTGAL QTMAN QTRT1 QTRT2 R3HCC1 R3HCC1L R3HDM2 R3HDM2-DT R3HDM4 R3HDML R3HDML-AS1 RAB10 RAB11A RAB11B RAB11B-AS1 RAB11FIP2 RAB11FIP3 RAB11FIP4 RAB11FIP5
RAB12 RAB14 RAB15 RAB17 RAB17-DT RAB18 RAB1A RAB1B RAB20 RAB21 RAB22A RAB23 RAB24 RAB26 RAB27A RAB28 RAB29 RAB2B RAB30 RAB30-DT RAB31 RAB32 RAB33A RAB33B RAB33B-AS1
RAB34 RAB35 RAB36 RAB37 RAB39A RAB3A RAB3B RAB3C RAB3D RAB3GAP2 RAB3IL1 RAB3IP RAB3IP-DT RAB40B RAB40C RAB41 RAB43 RAB4A RAB4A-AS1 RAB4B RAB5A RAB5B RAB5C RAB5IF RAB6A
RAB6B RAB7A RAB8A RABAC1 RABEP1 RABEP2 RABGAP1 RABGAP1L RABGAP1L-DT RABGEF1 RABGEF1P1 RABGGTA RABGGTB RABIF RABL2A RABL2B RABL3 RABL6 RAC1 RAC3 RACGAP1 RACK1 RAD1 RAD17 RAD18
RAD21 RAD21-AS1 RAD21L1 RAD23A RAD23B RAD50 RAD51 RAD51-AS1 RAD51AP1 RAD51C RAD51D RAD52 RAD54B RAD54L RAD9A RAD9B RADIL RADX RAE1 RAET1G RAET1K RAF1 RAG1 RAI1 RAI14
RALA RALB RALBP1 RALGAPA1 RALGAPA2 RALGAPB RALGDS RALGPS1 RALGPS2 RALY RALYL RAMP1 RAMP2 RAMP2-AS1 RAN RANBP1 RANBP10 RANBP2 RANBP3 RANBP3-DT RANBP6 RANBP9 RANGAP1 RANGRF RAP1A
RAP1B RAP1GAP RAP1GAP2 RAP2A RAP2B RAP2C-AS1 RAPGEF1 RAPGEF2 RAPGEF3 RAPGEF6 RAPGEFL1 RAPH1 RAPSN RARA RARA-AS1 RARG RARRES2 RARRES2P10 RARRES2P5 RARS1 RARS2 RASA1 RASA2 RASA4 RASAL2
RASAL2-AS1 RASD1 RASD2 RASGEF1A RASGEF1B RASGRF1 RASGRP1 RASGRP2 RASGRP4 RASIP1 RASL10A RASL10B RASL11A RASSF1 RASSF1-AS1 RASSF10 RASSF2 RASSF3 RASSF3-AS1 RASSF4 RASSF5 RASSF6 RASSF7 RASSF8 RASSF8-AS1
RAVER1 RAVER2 RAX RAX2 RB1 RB1CC1 RBAK RBAK-RBAKDN RBAKDN RBBP4 RBBP5 RBBP6 RBBP8 RBBP9 RBCK1 RBFA RBFADN RBFOX1 RBFOX2 RBFOX3 RBIS RBKS RBL1 RBL2 RBM10
RBM12 RBM12B RBM12B-DT RBM14 RBM15 RBM15-AS1 RBM15B RBM17 RBM18 RBM19 RBM20 RBM22 RBM24 RBM25 RBM26 RBM26-AS1 RBM27 RBM27-POU4F3 RBM28 RBM3 RBM33 RBM33-DT RBM34 RBM38 RBM39
RBM4 RBM42 RBM44 RBM45 RBM47 RBM48 RBM4B RBM5 RBM6 RBM7 RBMS1 RBMX RBMX2 RBMXL1 RBMXL2 RBP4 RBPJ RBPJL RBPMS RBPMS-AS1 RBPMS2 RBSN RBX1 RC3H1 RC3H1-DT
RC3H2 RCAN1 RCAN2 RCAN2-DT RCAN3 RCBTB1 RCBTB2 RCC1 RCC1L RCC2 RCC2-AS1 RCCD1 RCE1 RCHY1 RCL1 RCN1 RCN2 RCN3 RCOR1 RCOR2 RCOR3 RDH10 RDH10-AS1 RDH11 RDH13
RDH14 RDH5 RDM1 RDM1P5 RDX RDXP1 REC8 RECQL RECQL4 RECQL5 REDIC1 REEP1 REEP2 REEP3 REEP4 REEP5 REEP6 REL REL-DT RELA RELCH RELL1 RELL2 RELN RELT
REM1 REM2 REN RENBP REPIN1 REPIN1-AS1 REPS1 RER1 RERE RERG RESF1 RESP18 REST RETREG2 RETREG3 REV1 REV3L REX1BD REXO1 REXO2 REXO4 REXO5 RF02164 RFC1 RFC2
RFC3 RFC4 RFC5 RFESD RFFL RFK RFKP6 RFNG RFPL2 RFT1 RFTN1 RFWD3 RFX1 RFX2 RFX3 RFX5 RFX5-AS1 RFX6 RFX8 RFXANK RFXAP RGCC RGL1 RGL2 RGL3
RGL4 RGMA RGMB RGMB-AS1 RGP1 RGPD3 RGR RGS10 RGS11 RGS12 RGS14 RGS16 RGS17 RGS19 RGS2 RGS20 RGS3 RGS5 RGS6 RGS7BP RGS9 RGS9BP RHBDD1 RHBDD2 RHBDD3
RHBDF1 RHBDF2 RHBDL1 RHBG RHCE RHCG RHEB RHEBL1 RHNO1 RHOA RHOB RHOBTB1 RHOBTB2 RHOBTB2-AS1 RHOBTB3 RHOC RHOF RHOG RHOQ RHOT1 RHOT2 RHOU RHOV RHPN1 RHPN1-AS1
RHPN2 RIBC1 RIC1 RIC8A RIC8B RICTOR RIDA RIF1 RIIAD1 RILP RILPL1 RILPL2 RIMKLA RIMKLB RIMOC1 RIMS1 RIMS2 RIN1 RIN3 RING1 RINL RINT1 RIOK1 RIOK2 RIOK3
RIOX1 RIOX2 RIPK1 RIPOR1 RIPOR2 RIPOR3 RIPPLY2 RIPPLY3 RIT1 RLF RLIG1 RMC1 RMDN1 RMDN2 RMDN3 RMI1 RMI2 RMND1 RMND5A RMND5B RMP24 RMP64 RMRP RN7SK RN7SKP114
RN7SKP175 RN7SKP292 RN7SKP80 RN7SL1 RN7SL160P RN7SL176P RN7SL2 RN7SL211P RN7SL263P RN7SL32P RN7SL346P RN7SL381P RN7SL471P RN7SL472P RN7SL473P RN7SL499P RN7SL515P RN7SL521P RN7SL525P RN7SL574P RN7SL600P RN7SL650P RN7SL657P RN7SL672P RN7SL728P
RN7SL736P RN7SL750P RN7SL774P RN7SL794P RN7SL832P RN7SL835P RN7SL838P RN7SL863P RNA5S12 RNA5SP122 RNA5SP146 RNA5SP152 RNA5SP155 RNA5SP167 RNA5SP18 RNA5SP19 RNA5SP21 RNA5SP237 RNA5SP283 RNA5SP298 RNA5SP308 RNA5SP379 RNA5SP383 RNA5SP393 RNA5SP418
RNA5SP479 RNA5SP488 RNA5SP528 RNA5SP532 RNA5SP74 RNA5SP88 RNASE11 RNASE4 RNASEH1 RNASEH1-DT RNASEH2A RNASEH2C RNASEK RNASEK-C17orf49 RNASET2 RND2 RND3 RNF10 RNF103 RNF103-CHMP3 RNF11 RNF111 RNF113B RNF114 RNF115
RNF121 RNF123 RNF126 RNF128 RNF13 RNF130 RNF135 RNF138 RNF139 RNF139-DT RNF14 RNF141 RNF144A RNF144B RNF145 RNF149 RNF14P3 RNF150 RNF151 RNF157 RNF157-AS1 RNF166 RNF167 RNF168 RNF169
RNF170 RNF180 RNF181 RNF182 RNF183 RNF185 RNF187 RNF19A RNF19B RNF2 RNF207 RNF212 RNF213 RNF213-AS1 RNF214 RNF215 RNF216 RNF216P1 RNF217 RNF217-AS1 RNF220 RNF223 RNF224 RNF225 RNF227
RNF24 RNF25 RNF26 RNF31 RNF32 RNF32-DT RNF34 RNF38 RNF39 RNF4 RNF40 RNF41 RNF43 RNF44 RNF6 RNF7 RNF8 RNFT1 RNFT1-DT RNFT2 RNGTT RNH1 RNLS RNMT RNPC3-DT
RNPEP RNPEPL1 RNPS1 RNU1-123P RNU1-125P RNU1-151P RNU1-31P RNU1-36P RNU1-38P RNU11 RNU12 RNU2-17P RNU2-2 RNU2-32P RNU2-37P RNU4-76P RNU4ATAC RNU4ATAC7P RNU5A-8P RNU5B-1 RNU5E-6P RNU6-1 RNU6-1009P RNU6-1018P RNU6-103P
RNU6-1055P RNU6-1061P RNU6-1105P RNU6-110P RNU6-1236P RNU6-1238P RNU6-1256P RNU6-1279P RNU6-170P RNU6-181P RNU6-2 RNU6-218P RNU6-237P RNU6-283P RNU6-41P RNU6-430P RNU6-563P RNU6-61P RNU6-7 RNU6-709P RNU6-75P RNU6-8 RNU6-813P RNU6-826P RNU6-9
RNU6-92P RNU6-930P RNU6ATAC RNU6ATAC18P RNU7-1 RNU7-140P RNU7-160P RNU7-182P RNU7-27P RNU7-6P RNVU1-15 RNVU1-2 RNVU1-21 RNVU1-22 RNVU1-26 RNVU1-28 RNVU1-3 RNVU1-32 RNVU1-6 RO60 ROBO1 ROBO3 ROBO4 ROCK1 ROCK1P1
ROCK2 ROGDI ROM1 ROMO1 ROPN1L ROR1 ROR2 RORA RORA-AS1 RORC RP2 RP9 RP9P RPA2 RPAIN RPAP1 RPAP2 RPAP3 RPE RPF1 RPF2 RPGR RPGRIP1 RPGRIP1L RPH3AL
RPH3AL-AS1 RPIA RPL10 RPL10A RPL10P17 RPL10P2 RPL11 RPL12 RPL13 RPL13A RPL13AP12 RPL13AP14 RPL13P5 RPL14 RPL15 RPL17 RPL17-C18orf32 RPL17P31 RPL18 RPL18A RPL18AP1 RPL18AP6 RPL19 RPL21 RPL22L1
RPL23A RPL23AP5 RPL23AP52 RPL23AP7 RPL23AP79 RPL23AP82 RPL26 RPL26L1 RPL26L1-AS1 RPL27 RPL27A RPL27AP2 RPL28 RPL29 RPL29P35 RPL3 RPL30 RPL31 RPL31P37 RPL32 RPL32P32 RPL35 RPL36 RPL36AL RPL36AP47
RPL36P12 RPL37 RPL37A RPL37A-DT RPL37P9 RPL38 RPL39 RPL39L RPL3L RPL41 RPL5 RPL5P33 RPL5P8 RPL6 RPL6P4 RPL7 RPL7A RPL7AP51 RPL7AP8 RPL8 RPL9 RPL9P25 RPLP0 RPLP1 RPLP2
RPN1 RPN2 RPP14 RPP21 RPP25 RPP25L RPP30 RPP38 RPP40 RPRD1A RPRD1B RPRD2 RPRM RPRML RPS10 RPS10-NUDT3 RPS10P6 RPS11 RPS12 RPS13 RPS14 RPS15 RPS15A RPS15AP11 RPS15AP19
RPS15AP29 RPS15P9 RPS16 RPS16P1 RPS17 RPS17P3 RPS18 RPS19 RPS19BP1 RPS19P1 RPS2 RPS20 RPS21 RPS21-DT RPS23 RPS24 RPS25 RPS26 RPS27A RPS27AP18 RPS27AP4 RPS27L RPS28 RPS28P5 RPS29
RPS2P1 RPS2P17 RPS2P50 RPS2P6 RPS2P7 RPS3 RPS3A RPS4X RPS4XP16 RPS4Y1P1 RPS5 RPS6 RPS6KA1 RPS6KA2 RPS6KA3 RPS6KA4 RPS6KA5 RPS6KB1 RPS6KB2 RPS6KC1 RPS6KL1 RPS6P25 RPS7 RPS8 RPS9
RPSAP31 RPTOR RPUSD1 RPUSD2 RPUSD3 RPUSD4 RRAD RRAGA RRAGB RRAGC RRAGC-DT RRAS RRAS2 RRBP1 RREB1 RRM1 RRM2 RRM2B RRM2P2 RRN3 RRP1 RRP12 RRP15 RRP1B RRP36
RRP7A RRP7BP RRP8 RRP9 RRS1 RRS1-DT RSAD1 RSAD2 RSBN1 RSBN1L RSF1 RSL1D1 RSL24D1 RSPH1 RSPH1-DT RSPH14 RSPH3 RSPH6A RSPO1 RSPO3 RSPRY1 RSRC1 RSRC2 RSRP1 RSU1
RTBDN RTBDN-AS1 RTCA RTEL1 RTEL1-TNFRSF6B RTF1 RTF2 RTKN RTKN2 RTL8A RTL8B RTN2 RTN3 RTN4 RTN4IP1 RTN4R RTN4RL1 RTN4RL2 RTRAF RTTN RUBCN RUBCNL RUFY1 RUFY2 RUFY3
RUMY2 RUNDC1 RUNDC3A RUNDC3B RUNX2 RUNX3 RUSC1 RUSC1-AS1 RUSC2 RUSF1 RUSF1-DT RUVBL1-AS1 RUVBL2 RWDD1 RWDD2A RWDD2B RWDD3 RWDD3-DT RWDD4 RXFP3 RXRA RXRB RXYLT1 RYK RYR1
RYR3 RYR3-DT S100A1 S100A10 S100A11 S100A13 S100A16 S100A2 S100A4 S100B S100P S100PBP S1PR1 S1PR2 S1PR3 S1PR5 SAAL1 SAC3D1 SACK1A SACK1B SACK1D SACK1E SACK1G SACK1H SACM1L
SAE1 SAFB SAFB2 SALL1 SALL4 SAMD10 SAMD11 SAMD12 SAMD13 SAMD14 SAMD15 SAMD3 SAMD4A SAMD4B SAMD5 SAMD8 SAMHD1 SAMM50 SAMTOR SANBR SAP130 SAP18 SAP25 SAP30 SAP30-DT
SAP30BP SAP30L-AS1 SAPCD1 SAPCD2 SAR1A SAR1B SARAF SARDH SARM1 SARNP SARS1 SARS2 SART1 SART3 SASS6 SAT2 SATB1 SATB2 SATB2-AS1 SAV1 SAXO1 SAXO2 SAXO3 SAXO4 SAXO5
SAXO6 SAYSD1 SBDS SBF1 SBF2 SBK2 SBNO1 SBNO1-AS1 SBNO2 SC5D SCAANT1 SCAF1 SCAF11 SCAF4 SCAF8 SCAI SCAMP1 SCAMP1-AS1 SCAMP2 SCAMP3 SCAMP4 SCAMP5 SCAND1 SCAND3 SCAND3-AS1
SCAP SCAPER SCARA3 SCARA5 SCARB1 SCARB2 SCARF1 SCARF2 SCARNA13 SCARNA16 SCARNA17 SCARNA2 SCARNA20 SCCPDH SCD SCD5 SCFD1 SCG3 SCG5 SCGB3A1 SCGN SCHIP1 SCIRT SCLT1 SCLY
SCMH1 SCMH1-DT SCML1 SCML2 SCN1B SCN3B SCN4A SCN4B SCN5A SCN8A SCNN1A SCNN1D SCNN1G SCO1 SCO2 SCOC SCP2 SCPEP1 SCRIB SCRN1 SCRN2 SCRN3 SCRT2 SCTR SCTR-AS1
SCUBE1 SCUBE3 SCYL1 SCYL2 SCYL3 SDAD1P1 SDC1 SDC2 SDC3 SDC4 SDCBP SDCBP2-AS1 SDCCAG8 SDE2 SDF2 SDF2L1 SDF4 SDHA SDHAF1 SDHAF2 SDHAF3 SDHAF4 SDHAP1 SDHAP2 SDHAP3
SDHAP4 SDHB SDHC SDHD SDK1 SDK2 SDR39U1 SDR42E1 SEBOX SEC11A SEC11C SEC13 SEC14L1 SEC14L2 SEC14L4 SEC14L5 SEC14L6 SEC16A SEC1P SEC22A SEC22B SEC22C SEC23A SEC23A-AS1 SEC23B
SEC23IP SEC24A SEC24B SEC24B-AS1 SEC24C SEC24D SEC31A SEC61A1 SEC61A2 SEC61B SEC61G SEC61G-DT SEC62 SEC63 SECISBP2 SECISBP2L SECTM1 SEH1L SEL1L SEL1L2 SEL1L3 SELENBP1 SELENOF SELENOH SELENOI
SELENOK SELENOM SELENON SELENOO SELENOOLP SELENOP SELENOS SELENOV SELENOW SELPLG SEM1 SEMA3B SEMA3C SEMA3D SEMA3F SEMA3F-AS1 SEMA3G SEMA4A SEMA4B SEMA4C SEMA4D SEMA4F SEMA4G SEMA5B SEMA6A
SEMA6A-AS1 SEMA6A-AS2 SEMA6B SEMA6C SEMA6D SEMA7A SENP1 SENP3 SENP5 SENP6 SENP8 SEPHS1 SEPSECS SEPTIN1 SEPTIN10 SEPTIN11 SEPTIN2 SEPTIN4 SEPTIN5 SEPTIN7 SEPTIN7-DT SEPTIN7P13 SEPTIN7P2 SEPTIN7P6 SEPTIN7P9
SEPTIN8 SEPTIN9 SEPTIN9-DT SERAC1 SERBP1 SERF2 SERHL SERHL2 SERINC2 SERINC4 SERINC5 SERP1 SERPINA1 SERPINA5 SERPINB1 SERPINB6 SERPINB8 SERPINB9 SERPINE1 SERPINE2 SERPINF1 SERPING1 SERPINH1 SERPINI1 SERTAD1
SERTAD2 SERTAD3 SERTAD3-AS1 SESN1 SESN3 SESTD1 SET SETBP1 SETBP1-DT SETD1A SETD1B SETD2 SETD3 SETD4 SETD5 SETD6 SETD9 SETDB1 SETDB2 SETMAR SETX SEZ6 SEZ6L2 SF1 SF3A1
SF3A2 SF3A3 SF3A3P1 SF3B1 SF3B2 SF3B3 SF3B4 SF3B5 SF3B6 SFI1 SFMBT1 SFMBT2 SFPQ SFR1 SFRP5 SFSWAP SFT2D1 SFT2D2 SFT2D3 SFTA2 SFTA3 SFTPB SFTPD SFXN1 SFXN2
SFXN3 SFXN4 SFXN5 SGCA SGCB SGCE SGF29 SGK1 SGK2 SGK3 SGMS1 SGMS2 SGO1 SGO2 SGPL1 SGPP1 SGSH SGSM2 SGSM3 SGTA SGTB SH2B1 SH2B2 SH2B3 SH2D2A
SH2D3A SH2D3C SH2D5 SH2D6 SH3BGR SH3BGRL2 SH3BGRL3 SH3BP1 SH3BP2 SH3BP4 SH3BP5 SH3BP5L SH3D19 SH3GL1 SH3GL3 SH3GLB1 SH3GLB2 SH3PXD2A SH3PXD2B SH3RF1 SH3RF2 SH3RF3 SH3TC1 SH3TC2 SH3TC2-DT
SH3YL1 SHANK1 SHANK2 SHANK2-AS1 SHARPIN SHB SHBG SHC2 SHC4 SHCBP1 SHE SHF SHFL SHH SHISA4 SHISA5 SHISA8 SHISAL2B SHKBP1 SHLD1 SHLD2 SHLD3 SHMT1 SHMT2 SHOC1
SHOC2 SHOX2 SHPRH SHQ1 SHROOM1 SHROOM3 SHTN1 SIAH1 SIAH2 SIDT1 SIDT2 SIGIRR SIGLEC10 SIGLEC15 SIGLEC17P SIGMAR1 SIK2 SIK3 SIKE1 SIL1 SIM2 SIN3A SINHCAF SIPA1 SIPA1L1
SIPA1L3 SIRAL1 SIRAL2 SIRPA SIRT1 SIRT2 SIRT3 SIRT5 SIRT6 SIRT7 SIVA1 SIX1 SIX3-AS1 SIX4 SIX5 SKA1 SKA2 SKAP2 SKI SKIC2 SKIC3 SKIC8 SKIDA1 SKIL SKOR1-AS1
SKP1 SKP2 SLAIN1 SLAIN2 SLAMF8 SLBP SLC10A7 SLC11A1 SLC11A2 SLC12A2 SLC12A2-DT SLC12A4 SLC12A5 SLC12A5-AS1 SLC12A6 SLC12A7 SLC12A8 SLC12A9 SLC12A9-AS1 SLC13A3 SLC13A4 SLC13A5 SLC15A3 SLC15A4 SLC16A1
